Organism: Homo sapiens
Source: ChEA3 tissue library, prostate
Content: genes co-expressed with the factor in samples of this tissue

Co-expressed genes (300):
RFC2, TSR1, PPM1G, TIPIN, NUTF2, GTPBP4, UCK2, NABP2, PSMG1, NOLC1, SIGMAR1, FARSB, MCM10, MRM2, NOP14, BRIX1, CDC6, NUP88, CDCA2, ABCF2, EME1, CCNA2, NOP2, LYAR, FBL,
E2F8, KARS1, PSMC3, PRMT5, DHX33, GRPEL1, RAD51, CDC45, HJURP, TUBG1, OGFOD1, UTP14A, SNW1, BUB1B, CCT6A, POLR1E, SSRP1, PLK1, RFC5, ALYREF, CDT1, TPX2, FANCI, PDCD2L, MRPS2,
RACGAP1, POLE3, NSUN5, EEF2KMT, MTHFD1, AATF, PRC1, MRPS7, TUFM, CPSF3, METTL1, SPDL1, TMEM97, DTL, UTP4, PRIM1, SHCBP1, COIL, KPNB1, NETO2, RRS1, EIF2S2, LSM4, KIF4A, ENTR1,
RUVBL1, KPNA2, PDCD11, CKAP2, AURKA, CDC25A, MRPL4, GEMIN5, TACC3, NUSAP1, RITA1, CHAF1A, ALG3, CDC123, VRK1, NME1, TRAP1, TIMM10, POP7, KNSTRN, HASPIN, PARP2, PDAP1, NPM1, PSME3,
TUBB, MCM4, NELFE, CCT5, NCAPG, WDHD1, FEN1, HMMR, NAA10, REXO4, MELK, DNMT1, NLE1, CKAP2L, DHFR, PHB1, ZNF689, ARHGAP11A, DDX28, CCDC137, FAHD1, TIMELESS, NAT10, RPP38, CCDC86,
SF3B2, CACYBP, KIF20A, NCAPD2, NUCLEOLIN, FTSJ3, MCM6, SUPT16H, HIRIP3, PGAM5, PTMA, TRIP13, KIF23, FANCA, CDC25C, ETF1, MDH2, BAZ1B, NOP16, WDR5, COX10, PPIA, WRAP53, MRPS12, POC1A,
GADD45GIP1, TEAD4, MRPL12, PGP, KIFC1, TUBA1B, PARP1, SEPHS1, CTCF, PSMC5, COQ3, TYMS, FOXM1, DDX54, APEX2, MRPS34, CDK2, RP11-564D11.3, NOB1, MFAP1, PPAN, CCNB2, POLR1B, FAM86JP, NDUFAF2,
CNOT9, FBXO45, PLK4, RARS1, LMNB1, LEO1, PKMYT1, SURF2, PDSS1, CCNB1, SLC25A19, SMC2, NCAPH, ZNF367, DNAAF5, EIF3J, TICRR, UBE2T, SLBP, TACO1, RMI2, MYBL2, SRM, TAF5, AIMP2,
ESPL1, MIS18A, MCM5, PIGU, NEIL3, CEP55, VARS1, PSMC2, C1QBP, SUV39H1, MRPL47, AURKB, TOMM22, C9orf40, DIAPH3, EPRS1, DLAT, CCNF, DBF4, PET117, SKA3, MTFR2, DDIAS, TIMM23, NIP7,
MALSU1, CDC20, MCM7, HSD17B10, NAIF1, RNF26, BRCA1, ANP32B, GMPS, IPO4, TCP1, PRPF4, ERAL1, NDUFB10, SPAG5, MRPS18B, CENPH, TNPO3, FAM216A, FBXO5, TROAP, STIP1, MCAT, BZW2, METAP2,
BYSL, ARHGEF39, FTSJ1, BIRC5, MCMBP, POP4, RAD51AP1, CLPP, CENPU, MRPL11, STOML2, ZW10, TIMM44, HNRNPF, FANCG, DDX56, VDAC1, MIX23, EMC8, AHSA1, RFC4, TCF19, CSTF2, GCSH, NUFIP1,
DRG1, EXOSC9, GTSE1, TUBA4A, BCCIP, C11orf98, DDX21, ERCC6L, RFWD3, ESS2, MAK16, PTPMT1, RP11-423H2.1, RPUSD1, RFC3, NLN, MASTL, EBP, CDK16, HDGF, ELP5, CFAP298, NOL11, EZH2, PSMC4

Transcription factor: PA2G4 (proliferation-associated 2G4)
